Organism: Xenopus laevis
Source: Gene Ontology annotations
Aspect: molecular function
Evidence codes: IEA electronic annotation

Genes annotated directly: enables, IEA (6):
vps37b.S, pef1.S, s100pbp.L, pdcd6.L, vps37b.L, pef1.L

GO term: calcium-dependent protein binding
Binding to a protein or protein complex in the presence of calcium.
Identifier: GO:0048306
Parent terms: is a protein binding
